GO term: DNA double-strand break processing involved in repair via single-strand annealing
Species: Drosophila melanogaster
Database: Gene Ontology annotations
Description: The 5' to 3' exonucleolytic resection of the DNA at the site of the break to form a 3' single-strand DNA overhang that results in the repair of a double strand break via single-strand annealing.
Identifier: GO:0010792
Parent terms: is a DNA double-strand break processing; part of double-strand break repair via single-strand annealing
Aspect: biological process
Evidence codes: IBA biological aspect of ancestor; IMP mutant phenotype

Genes annotated directly (2):
- mus301 (mutagen-sensitive 301): involved in, IBA
- CtIP (CTBP-interacting protein): involved in, IMP PMID:34573412
